# Pulmonary Alveolar Proteinosis

Organism: Homo sapiens
Source: Enrichr library DisGeNET
Set type: genes associated with a disease
Resource: https://www.disgenet.org

Genes (31):
ABCA3, ABCG1, ADA, ASAP1, ASAP2, CEL, CSF2, CSF2RA, CSF2RB, DMBT1, IL10, IL3, IL5, MARS1, MRPS30, MTPAP, MUC1, NPC2, PAPOLA, PARP9, PDAP1, PPARG, REG3A, SDS, SFTPA1,
SFTPB, SFTPC, SFTPD, SLC27A5, SLC7A7, TUSC2
